# aspartate:glutamate, proton antiporter activity

Organism: Gallus gallus
Source: Gene Ontology annotations
Aspect: molecular function
Evidence codes: IEA electronic annotation

Enables the transfer of a solute or solutes from one side of a membrane to the other according to the reaction: H+(out) + L-aspartate(in) + L-glutamate(out) = H+(in) + L-aspartate(out) + L-glutamate(in).

Genes annotated directly (1):
- SLC25A12 (solute carrier family 25 member 12): enables, IEA

Identifier: GO:0000515
Parent terms: is a L-aspartate transmembrane transporter activity; is a L-glutamate:proton antiporter activity
